# hereditary spastic paraplegia 2

Organism: Drosophila melanogaster
Source: Alliance of Genome Resources disease annotations
Evidence codes: IEA electronic annotation

A hereditary spastic paraplegia that has material basis in mutation in the PLP1 gene on chromosome Xq22.2.

Associated genes (1):
- M6 (M6): implicated via orthology, IEA based on PLP1 (Hsa), Plp1 (Mmu)

Identifier: DOID:0110773
Synonyms: spastic paraplegia 2; spastic paraplegia type 2; SPG2; SPPX2; X-linked spastic paraplegia 2
Parent terms: is a X-linked recessive disease; is a hereditary spastic paraplegia
